Organism: Homo sapiens
Source: Harmonizome dataset HMDB Metabolites of Enzymes
Set type: metabolite
Association: protein-metabolite associations by manual literature curation
Measurement: association by literature curation

Genes (108):
- AGK (acylglycerol kinase)
- AKAP13 (A-kinase anchoring protein 13)
- ARAF (A-Raf proto-oncogene, serine/threonine kinase)
- ARHGAP29 (Rho GTPase activating protein 29)
- ARHGAP45 (Rho GTPase activating protein 45)
- ARHGEF2 (Rho/Rac guanine nucleotide exchange factor 2)
- ARHGEF28 (Rho guanine nucleotide exchange factor 28)
- AWAT1 (acyl-CoA wax alcohol acyltransferase 1)
- AWAT2 (acyl-CoA wax alcohol acyltransferase 2)
- BRAF (B-Raf proto-oncogene, serine/threonine kinase)
- CDC42BPA (CDC42 binding protein kinase alpha)
- CDC42BPB (CDC42 binding protein kinase beta)
- CDC42BPG (CDC42 binding protein kinase gamma)
- CDIPT (CDP-diacylglycerol--inositol 3-phosphatidyltransferase)
- CDS1 (CDP-diacylglycerol synthase 1)
- CDS2 (CDP-diacylglycerol synthase 2)
- CEL (carboxyl ester lipase)
- CHPT1 (choline phosphotransferase 1)
- CIT (citron rho-interacting serine/threonine kinase)
- DAGLA (diacylglycerol lipase alpha)
- DAGLB (diacylglycerol lipase beta)
- DEF8 (differentially expressed in FDCP 8 homolog)
- DGAT1 (diacylglycerol O-acyltransferase 1)
- DGAT2 (diacylglycerol O-acyltransferase 2)
- DGAT2L6 (diacylglycerol O-acyltransferase 2 like 6)
- DGKA (diacylglycerol kinase alpha)
- DGKB (diacylglycerol kinase beta)
- DGKD (diacylglycerol kinase delta)
- DGKE (diacylglycerol kinase epsilon)
- DGKG (diacylglycerol kinase gamma)
- DGKH (diacylglycerol kinase eta)
- DGKI (diacylglycerol kinase iota)
- DGKK (diacylglycerol kinase kappa)
- DGKQ (diacylglycerol kinase theta)
- GAL3ST1 (galactose-3-O-sulfotransferase 1)
- GMIP (GEM interacting protein)
- KSR1 (kinase suppressor of ras 1)
- KSR2 (kinase suppressor of ras 2)
- LIPC (lipase C, hepatic type)
- LIPE (lipase E, hormone sensitive type)
- LIPF (lipase F, gastric type)
- LIPG (lipase G, endothelial type)
- LPL (lipoprotein lipase)
- MOGAT1 (monoacylglycerol O-acyltransferase 1)
- MOGAT2 (monoacylglycerol O-acyltransferase 2)
- MOGAT3 (monoacylglycerol O-acyltransferase 3)
- MYO9B (myosin IXB)
- PCYT1A (phosphate cytidylyltransferase 1A, choline)
- PGS1 (phosphatidylglycerophosphate synthase 1)
- PITPNM1 (phosphatidylinositol transfer protein membrane associated 1)
- PLCB1 (phospholipase C beta 1)
- PLCB2 (phospholipase C beta 2)
- PLCB3 (phospholipase C beta 3)
- PLCB4 (phospholipase C beta 4)
- PLCD1 (phospholipase C delta 1)
- PLCD3 (phospholipase C delta 3)
- PLCD4 (phospholipase C delta 4)
- PLCE1 (phospholipase C epsilon 1)
- PLCG1 (phospholipase C gamma 1)
- PLCG2 (phospholipase C gamma 2)
- PLCH1 (phospholipase C eta 1)
- PLCH2 (phospholipase C eta 2)
- PLCZ1 (phospholipase C zeta 1)
- PLEKHM1 (pleckstrin homology and RUN domain containing M1)
- PLEKHM3 (pleckstrin homology domain containing M3)
- PLPP1 (phospholipid phosphatase 1)
- PLPP2 (phospholipid phosphatase 2)
- PLPP3 (phospholipid phosphatase 3)
- PNLIP (pancreatic lipase)
- PNLIPRP1 (pancreatic lipase related protein 1)
- PNLIPRP2 (pancreatic lipase related protein 2 (gene/pseudogene))
- PNLIPRP3 (pancreatic lipase related protein 3)
- PNPLA2 (patatin like domain 2, triacylglycerol lipase)
- PNPLA3 (patatin like domain 3, 1-acylglycerol-3-phosphate O-acyltransferase)
- PNPLA4 (patatin like domain 4, phospholipase and triacylglycerol lipase)
- PRKCA (protein kinase C alpha)
- PRKCB (protein kinase C beta)
- PRKCD (protein kinase C delta)
- PRKCE (protein kinase C epsilon)
- PRKCG (protein kinase C gamma)
- PRKCH (protein kinase C eta)
- PRKCI (protein kinase C iota)
- PRKCQ (protein kinase C theta)
- PRKCZ (protein kinase C zeta)
- PRKD1 (protein kinase D1)
- PRKD2 (protein kinase D2)
- PRKD3 (protein kinase D3)
- RAF1 (Raf-1 proto-oncogene, serine/threonine kinase)
- RAPGEF2 (Rap guanine nucleotide exchange factor 2)
- RASGRP1 (RAS guanyl releasing protein 1)
- RASGRP2 (RAS guanyl releasing protein 2)
- RASGRP4 (RAS guanyl releasing protein 4)
- RASSF1 (Ras association domain family member 1)
- ROCK1 (Rho associated coiled-coil containing protein kinase 1)
- ROCK2 (Rho associated coiled-coil containing protein kinase 2)
- SGMS1 (sphingomyelin synthase 1)
- SGMS2 (sphingomyelin synthase 2)
- SLC27A1 (solute carrier family 27 member 1)
- STAC3 (SH3 and cysteine rich domain 3)
- TNS2 (tensin 2)
- TRPC3 (transient receptor potential cation channel subfamily C member 3)
- TRPC6 (transient receptor potential cation channel subfamily C member 6)
- TRPC7 (transient receptor potential cation channel subfamily C member 7)
- UNC13A (unc-13 homolog A)
- UNC13B (unc-13 homolog B)
- UNC13C (unc-13 homolog C)
- VAV2 (vav guanine nucleotide exchange factor 2)
- VAV3 (vav guanine nucleotide exchange factor 3)

Gene set: DG(20:3n9/0:0/22:4n6)
Link: http://www.hmdb.ca/metabolites/HMDB56243
